Organism: Homo sapiens
Source: ChEA3 tissue library, breast
Content: genes co-expressed with the factor in samples of this tissue

Co-expressed genes (300):
ZNF485, ICA1L, E2F3P2, USP17L10, VPS50, XXBAC-BPG111L9.8, S1PR3, PLEKHJ1, NUDT3, VENTX, AP3B2, OR2B3, ADCY9, TLL2, SAMD13, HMG20A, MRPL42, SLC44A3-AS1, SLC28A2, OSBPL10, SPCS1, AC019109.1, EIF1AD, UGT2A1, SFXN5,
RP11-25D10.2, SCIMP, CATSPER2, SLC2A14, ATP5PD, ARHGAP42P5, RFTN2, FBXO9, NOX5, ADGRE4P, BUB1P1, POLR3K, TTLL9, USP17L16P, CSHL1, AC005086.3, FRMPD2, USP17L11, RP11-134E15.1, ABCF2P2, MST1L, RYR3, NIP7P1, UGT3A1, NUGGC,
SLC60A2, AC068279.3, MSS51, ZBTB8B, EIF4E1B, OR4X1, EFCAB12, MALL, ITGB3BP, ANXA13, HMOX2, MNS1, CPNE6, TSPY11P, MTND2P12, PSORS1C1, DNM1P47, SHROOM2P1, ZNF660, TTPAL, SNRPCP18, RP11-89M20.1, Z95114.7, BST1, AC005154.7,
MADCAM1, RP3-422G23.4, UBTFL2, USP17L9P, RP11-200A13.3, SLC35F4, CFAP68, RP11-61K20.1, CTD-2126E3.5, TMEM72, GLB1L, SLC26A8, USP17L8, RP11-211A18.1, EFHC1, MTCP1, RP11-537H15.4, NKX2-4, STRADBP1, SPEM2, PNPLA1, OR2AQ1P, RP11-811I15.1, RP11-529J17.1, AK6P1,
HIGD1AP17, AC017081.2, CTD-2037K23.1, LL22NC03-84E4.11, RP11-46P12.1, SPEM1, POLR3GP2, OR10AA1P, RP11-46D6.5, RP11-344A7.1, RP11-567B20.1, IFNWP4, RP11-23B5.2, FAM90A22, IGHEP1, AC018735.1, XRCC6P5, RP11-191H23.1, HMGB3P2, RP11-56P9.6, RP11-446H18.1, RP11-301G19.2, LRRC74A, KRT18P38, PRR23C,
GSTA11P, AADACL3, RP11-46D6.4, OR52J1P, DUX4L32, CLEC4GP1, SPZ1, FRMPD2B, AIRE, CCT6B, TUBB1P1, RP11-384D10.1, KB-1027C11.4, OR5BJ1P, RP11-432M8.5, POU4F3, FAM90A24, RPL7P22, RP11-72M10.4, RP11-81B10.2, GYG2P1, SYT6, MTND1P17, FTLP18, RP11-586E1.1,
COQ6, IZUMO2, PSORS1C2, AC090018.1, PRPF38AP1, AC007967.2, SAPCD2P3, LILRP2, TNFRSF9, SERTAD4BP, CTBP2P4, OR13K1P, MBD3L5, CEP19, LYRM7, RP11-393N4.1, FAM90A4P, AC099799.1, OR7E111P, AQP12A, OR1I1, RP11-111M22.2, AC104073.1, RP11-272G22.3, CH17-13I23.2,
UAP1L1, IGKV1OR1-1, SUN3, TP53TG5, AP000721.4, CPQ, TRAV37, NUDT9, OR2T12, TRIL, SYT15, CTC-360J11.7, MRPL20, ZNF843, ST6GALNAC2P1, CRELD2, RPS12P21, TMEM238L, LHX9, HMGB1P39, USP17L15, SLC1A7, HEATR5A, SLC25A51P1, FRMPD3,
ODAPH, RP11-485B17.10, TEX35, TUBB8P11, CDY3P, ARMC10, NEXMIF, PFN1P12, NPAP1P3, PTPN22, RP11-488I4.2, RPL7P12, CALHM1, OR7E155P, HSPA12A, ASB18, GPR137C, RP11-597D13.7, PGPEP1, HCAR2, MROH8, ERG, RP11-622O11.5, RP1-95L4.3, LCE1A,
TMEM130, OXCT2, SCRN3, SLC13A3, OTUD4P1, RP11-59E19.3, SLC27A5, ZSWIM1, USP17L17, RP11-963H4.2, HERC2P4, KLF15, KYNUP2, DUX4L13, SLC20A1P1, SULT1C2, TAF3, PASK, MAS1L, CFL1P1, CYP11A1, RASGRP4, ARPIN, TMEM239, RP11-687F6.4,
ZNF891, HHLA2, RP11-321E2.2, SLC25A40, OR4C48P, BRCC3P1, CTB-159G17.4, CTD-2530H12.5, WDR31, REG3G, GJB6, AF111168.1, ZNF583, RPL21P104, GOLGA6L22, DUX4L46, DEFB119, AC108925.1, GNRHR2, CRIPTO, RP11-289I10.3, THSD7B, ZNF543, TSPY3, AP4S1,
STX1A, RP11-432M8.12, PPP5D1P, CHST5, CICP18, CEACAM20, COL28A1, IZUMO1, RP5-1136G13.1, SLC6A20, TSPY4, TRMT9B, RP11-74M13.4, WFDC3, ZNF620, NF1P8, VNN3P, RP5-994D16.11, XKR9, EVX1, ZNF566, RP11-62H7.2, TCF23, RP1-225L15.1, ARHGAP42P4

Transcription factor: ZNF226 (zinc finger protein 226)
